GO term: axon midline choice point recognition
Species: Canis lupus familiaris
Database: Gene Ontology annotations
Description: The recognition of molecules at the central nervous system midline choice point by an axon growth cone; this choice point determines whether the growth cone will cross the midline.
Identifier: GO:0016199
Parent terms: is a axon choice point recognition
Aspect: biological process
Evidence codes: IEA electronic annotation

Genes annotated directly (1):
- ROBO1 (roundabout guidance receptor 1): involved in, IEA
